Organism: Mus musculus
Source: Gene Ontology annotations
Aspect: biological process
Evidence codes: IBA biological aspect of ancestor; IDA direct assay; IEA electronic annotation; IMP mutant phenotype; ISO sequence orthology; ISS sequence or structural similarity

Genes annotated directly (10):
- Reln (reelin): involved in, IMP PMID:21664258; IMP (occurs in hippocampal neuron) PMID:21664258
- Anks1b (ankyrin repeat and sterile alpha motif domain containing 1B): acts upstream of or within, ISO | involved in, IEA
- Neto1 (neuropilin (NRP) and tolloid (TLL)-like 1): acts upstream of or within, IMP PMID:21734292
- Dlg3 (discs large MAGUK scaffold protein 3): involved in, IBA
- Nlgn1 (neuroligin 1): involved in, IDA PMID:12796785
- Dlg4 (discs large MAGUK scaffold protein 4): involved in, ISS; IBA; ISO; IEA
- Dlg2 (discs large MAGUK scaffold protein 2): involved in, IBA
- Dlg1 (discs large MAGUK scaffold protein 1): involved in, IBA
- Cep112 (centrosomal protein 112): acts upstream of or within, ISO
- Nrxn1 (neurexin I): involved in, IDA PMID:15620359

Further genes annotated to more specific terms (58):
Adam22, C1ql2, C1ql3, Cacng2, Cacng3, Cacng4, Cacng5, Cacng7, Cacng8, Clstn1, Cnih3, Erbb2, Erbb4, Exoc4, Git1, Gnai1, Gphn, Gpsm2, Grip1, Grip2, Kif17, Kif3a, Kif3b, Kif5a, Kif5b,
Kif5c, Kifap3, Kifc2, Lgi1, Lhfpl4, Lrrc7, Mapk10, Mkln1, Mylk, Neto2, Nptx1, Nptx2, Nptxr, Nrxn3, Nsg1, Olfm2, Rab11a, Rab4a, Rab8a, Rapsn, Sacm1l, Scrib, Septin9, Shisa6, Slc12a5,
Snap23, Snap47, Stx3, Stx4a, Vamp2, Vamp4, Vps35, Vwc2

GO term: receptor localization to synapse
Any process in which a receptor is transported to, and/or maintained at the synapse, the junction between a nerve fiber of one neuron and another neuron or muscle fiber or glial cell.
Identifier: GO:0097120
Synonyms: receptor localisation to synapse
Parent terms: is a localization
Child terms with annotated genes: neurotransmitter receptor transport postsynaptic membrane to endosome (2); neurotransmitter receptor transport to postsynaptic membrane (20); postsynaptic neurotransmitter receptor diffusion trapping (8); anterograde dendritic transport of neurotransmitter receptor complex (9); neurotransmitter receptor localization to postsynaptic specialization membrane (27); anterograde axonal transport of neurotransmitter receptor complex (1); regulation of synaptic plasticity by receptor localization to synapse (1)
